Congenital hyperinsulinism due to HNF4A deficiency
Homo sapiens, Orphanet rare diseases and associated genes

A form of diazoxide-sensitive diffuse congenital hyperinsulinism due to HNF4A deficiency and, characterized by macrosomia, transient or persistent hyperinsulinemic hypoglycemia (HH), responsiveness to diazoxide and a propensity to develop maturity-onset diabetes of the young subtype 1 (MODY).

Identifier: ORPHA:263455
Parent terms: is a Diazoxide-sensitive diffuse hyperinsulinism

Associated genes (1):
- HNF4A (hepatocyte nuclear factor 4 alpha): disease-causing germline mutation(s), PMID:20931292 PMID:25733449
